# mitotic cell cycle: decreased rate

Organism: Candida albicans SC5314
Source: Candida Genome Database phenotype annotations

A cycle of DNA replication and cell division via mitosis.

Genes whose perturbation gives this phenotype (1):
- CCN1 (Ccn1p): null, homozygous diploid, classical genetics, slow cell cycle progression and enlarged cells PMID:10330142
